Organism: Homo sapiens
Source: Harmonizome dataset GeneRIF Biological Term Annotations
Set type: biological term
Association: gene-biological term associations from literature-supported statements describing functions of genes
Measurement: association by literature curation

Genes (12):
FOXP2, PRNP, TARDBP, CYP11B2, APP, TREM2, SIRT1, HMGB1, IL6, NOS3, MAPT, C5

Gene set: hypoperfusion
